# extracellular region (part 1 of 6)

Organism: Homo sapiens
Source: Gene Ontology annotations
Aspect: cellular component
Further genes annotated only to more specific terms: 1539
Evidence codes: EXP inferred from experiment; HDA high-throughput direct assay; IBA biological aspect of ancestor; IC inferred by curator; IDA direct assay; IEA electronic annotation; IGI genetic interaction; IMP mutant phenotype; IPI physical interaction; ISS sequence or structural similarity; NAS non-traceable author statement; TAS traceable author statement

The space external to the outermost structure of a cell. For cells without external protective or external encapsulating structures this refers to space outside of the plasma membrane. This term covers the host cell environment outside an intracellular parasite.

Genes annotated directly (1735):
- A1BG: located in, HDA (part of colostrum) PMID:16502470; HDA (part of saphenous vein) PMID:27068509; HDA (part of atrium auricular region; part of myocardium of atrium) PMID:27559042; IDA PMID:3458201; 2 more
- A2M: is active in, IBA | located in, NAS PMID:14718574; TAS; IEA
- A2ML1: located in, IDA PMID:16298998; IEA
- ABCA3: located in, HDA (part of secretion of lacrimal gland) PMID:22664934
- ABCC6: is active in, IDA PMID:28592560
- ABI3BP: located in, HDA (part of ascending aorta) PMID:20551380; HDA (part of saphenous vein) PMID:27068509; IEA
- ACE: is active in, IDA PMID:11274151; IDA PMID:1668266; IDA PMID:7499427; IDA PMID:8253769; 2 more | located in, EXP PMID:10769174; EXP PMID:11274151; IDA PMID:15283675; HDA (part of colostrum) PMID:16502470; 6 more
- ACE2: is active in, IBA; IEA | located in, IDA PMID:10969042; EXP PMID:15983030; IDA PMID:18258853; IDA PMID:33713620; 1 more
- ACHE: located in, TAS PMID:11283752; IDA PMID:1517212; IEA
- ACP3: located in, IDA (part of semen) PMID:10639192; IDA (part of cerebrospinal fluid; part of blood serum; part of seminal fluid) PMID:15280042; IMP (part of semen) PMID:22389722; IEA
- ACTA1: located in, HDA (part of secretion of lacrimal gland) PMID:23580065
- ACTA2: is active in, IBA | located in, HDA (part of secretion of lacrimal gland) PMID:23580065
- ACTB: located in, HDA (part of colostrum) PMID:16502470; HDA (part of secretion of lacrimal gland) PMID:22664934; HDA (part of secretion of lacrimal gland) PMID:23580065
- ACTBL2: located in, HDA (part of secretion of lacrimal gland) PMID:22664934
- ACTC1: located in, HDA (part of secretion of lacrimal gland) PMID:22664934; HDA (part of secretion of lacrimal gland) PMID:23580065
- ACTG1: located in, HDA (part of colostrum) PMID:16502470; HDA (part of secretion of lacrimal gland) PMID:23580065
- ACTG2: is active in, IBA | located in, HDA (part of secretion of lacrimal gland) PMID:23580065
- ACTN1: located in, HDA (part of colostrum) PMID:16502470; TAS
- ACTN4: located in, HDA (part of colostrum) PMID:16502470; TAS
- ADA2 (adenosine deaminase 2): is active in, IBA | located in, EXP PMID:15926889; IDA PMID:20147294; EXP PMID:20453107; TAS; 1 more
- ADAM9: is active in, IBA | located in, EXP PMID:12054541; IDA PMID:12054541; IEA; ISS PMID:8647900
- ADAMTS3: located in, IDA PMID:24552833; EXP PMID:28985353; TAS; IEA
- ADAMTS4: located in, IDA PMID:14744861; TAS
- ADAMTSL5 (ADAMTS like 5): located in, IDA PMID:23010571; IEA
- ADCYAP1: is active in, IDA PMID:36385145 | located in, TAS; IEA
- ADGRB1: located in, IDA PMID:15782143; IDA PMID:22330140; IEA
- ADGRB2: located in, EXP PMID:25326458; IEA
- ADGRF1: located in, EXP PMID:20149256; IEA
- ADGRG1: located in, EXP PMID:21349848; IEA
- ADIPOQ: is active in, IBA | located in, IDA PMID:10403784; IDA PMID:15585515; IDA PMID:17327472; HDA (part of saphenous vein) PMID:27068509; 3 more | part of, IDA PMID:11222466
- ADM: is active in, IBA | located in, IDA (part of blood plasma; part of saliva) PMID:10225288; IDA PMID:12379507; EXP PMID:8387282; TAS; 1 more
- ADM2: is active in, IDA PMID:14615490; IBA | located in, TAS; IEA
- AEBP1: located in, HDA (part of ascending aorta) PMID:20551380; HDA (part of saphenous vein) PMID:27068509; ISS; IEA
- AFM: located in, IDA (part of blood plasma) PMID:12463752; IDA PMID:15952736; HDA (part of colostrum) PMID:16502470; IDA PMID:19046407; 3 more
- AGA: located in, IDA (part of sputum) PMID:25645918; TAS
- AGGF1: is active in, IBA | located in, IDA PMID:14961121; IEA
- AGR2: located in, IDA PMID:15834940; IDA PMID:22184114; IDA (part of blood serum; part of urine) PMID:24251762; IDA PMID:31040128; 1 more
- AGRP: is active in, IBA | located in, IDA PMID:15927146; IEA
- AGT: is active in, IDA PMID:4300938; IBA | located in, IC PMID:1378723; NAS PMID:14718574; HDA (part of colostrum) PMID:16502470; IDA PMID:18971559; 4 more
- AHSG: is active in, IBA | located in, NAS PMID:11922920; NAS PMID:14718574; HDA (part of colostrum) PMID:16502470; HDA (part of saphenous vein) PMID:27068509; 3 more
- AIFM2: located in, HDA (part of secretion of lacrimal gland) PMID:22664934
- AIMP1: located in, EXP PMID:10850427; ISS; IEA
- AKR1A1: located in, HDA (part of secretion of lacrimal gland) PMID:23580065
- AKR1B1: located in, TAS PMID:2112546
- AKR1B10: located in, IDA PMID:21585341; IEA
- ALB: located in, NAS PMID:14718574; IDA PMID:19996109; IDA PMID:21805676; HDA (part of secretion of lacrimal gland) PMID:22664934; 3 more
- ALCAM: located in, EXP PMID:15496415; IEA
- ALDH3A1: located in, HDA (part of secretion of lacrimal gland) PMID:22664934
- ALDOA: located in, HDA (part of secretion of lacrimal gland) PMID:23580065; TAS
- ALKAL1: is active in, IDA PMID:34646012 | located in, TAS; ISS; IEA
- ALKAL2: is active in, IDA PMID:30061385 | located in, TAS; IEA
- ALOX5: located in, HDA (part of secretion of lacrimal gland) PMID:22664934; TAS
- AMBP: located in, NAS PMID:11877257; NAS PMID:14718574; IDA PMID:15683711; HDA (part of colostrum) PMID:16502470; 6 more
- AMH: is active in, IBA | located in, NAS PMID:14750901; EXP PMID:2974034; IDA PMID:3754790; TAS PMID:3754790; 2 more
- AMN: located in, IDA PMID:14576052; IEA
- AMY1A: is active in, IBA | located in, IDA (part of saliva) PMID:15299664; HDA (part of colostrum) PMID:16502470; IDA (part of saliva) PMID:24248522; IEA
- AMY1B: is active in, IBA | located in, IDA (part of saliva) PMID:15299664; HDA (part of colostrum) PMID:16502470; IEA
- AMY1C: is active in, IBA | located in, IDA (part of saliva) PMID:15299664; HDA (part of colostrum) PMID:16502470; IEA
- AMY2A (amylase alpha 2A): is active in, IBA | located in, IDA PMID:10769135; TAS PMID:6336237; TAS; IEA
- ANG: is active in, IBA | located in, IDA PMID:16461950; IDA PMID:16490744; IDA PMID:23047679; IDA PMID:29748193; 3 more
- ANGPT1: located in, IDA PMID:10218485; IDA PMID:8980223; TAS; IEA
- ANGPT2: is active in, IDA PMID:10218485 | located in, TAS PMID:10766762; EXP PMID:32908006; IDA PMID:9660821; TAS; 1 more
- ANGPT4 (angiopoietin 4): located in, IDA PMID:10025962; TAS; IEA
- ANGPTL1: located in, IDA PMID:10025962; IEA
- ANGPTL2: located in, TAS PMID:10473614; IEA
- ANGPTL3: located in, IDA PMID:17110602; TAS; IEA
- ANGPTL4: located in, IDA PMID:10698685; EXP PMID:14583458; EXP PMID:17068295; EXP PMID:19270337; 4 more
- ANGPTL7: located in, IDA PMID:11682471; IEA
- ANGPTL8: is active in, IBA | located in, IDA PMID:23150577; TAS; IEA
- ANOS1: located in, IDA PMID:8842728; TAS; IEA
- ANPEP: is active in, IBA | located in, HDA (part of colostrum) PMID:16502470; IDA (part of sputum) PMID:25645918
- ANXA1: located in, IDA PMID:17008549; IDA PMID:19625660; HDA (part of secretion of lacrimal gland) PMID:22664934; HDA (part of secretion of lacrimal gland) PMID:23580065; 3 more
- ANXA13: located in, HDA (part of secretion of lacrimal gland) PMID:22664934
- ANXA2: located in, HDA (part of secretion of lacrimal gland) PMID:22664934; HDA (part of saphenous vein) PMID:27068509; TAS
- AOAH: located in, EXP PMID:8089145; IEA
- AOC1: is active in, IDA PMID:8144586 | located in, IDA PMID:12072962; IDA PMID:9399025; TAS; IEA
- APCS (amyloid P component, serum): colocalizes with, HDA (part of ascending aorta) PMID:20551380 | is active in, IBA | located in, TAS PMID:10972085; IDA (part of blood plasma) PMID:14607961; NAS PMID:14718574; HDA (part of ascending aorta) PMID:20551380; 5 more
- APELA (apelin receptor early endogenous ligand): located in, IDA PMID:24316148; IDA PMID:28137936; IDA PMID:35817871; ISS; 1 more
- APLN: is active in, IDA PMID:22810587; IDA PMID:38428423; IBA | located in, IDA PMID:22810587; IDA PMID:28137936; IDA PMID:38428423; TAS; 2 more
- APOA1: located in, HDA (part of colostrum) PMID:16502470; IDA PMID:19433579; HDA (part of ascending aorta) PMID:20551380; HDA (part of secretion of lacrimal gland) PMID:22664934; 5 more
- APOA2: located in, NAS PMID:14718574; EXP PMID:24116940; TAS; IEA
- APOA4: located in, NAS PMID:14718574; IDA PMID:1935934; HDA (part of ascending aorta) PMID:20551380; HDA (part of saphenous vein) PMID:27068509; 3 more
- APOA5: located in, IDA PMID:11577099; IDA PMID:18635818; IDA PMID:19121291; TAS; 1 more
- APOB: is active in, IDA PMID:9633939 | located in, EXP PMID:22580899; EXP PMID:26224785; HDA (part of saphenous vein) PMID:27068509; TAS; 2 more
- APOC1: located in, NAS PMID:2835369; TAS; IEA
- APOC2: located in, IDA PMID:10727238; NAS PMID:14718574; EXP PMID:3525527; TAS; 1 more
- APOC3: located in, IDA PMID:11060345; NAS PMID:18201179; NAS PMID:22510806; HDA (part of saphenous vein) PMID:27068509; 3 more
- APOD: located in, NAS PMID:14718574; HDA (part of colostrum) PMID:16502470; HDA (part of ascending aorta) PMID:20551380; IDA PMID:21705670; 3 more
- APOE: located in, HDA (part of colostrum) PMID:16502470; IDA PMID:16805831; HDA (part of ascending aorta) PMID:20551380; EXP PMID:2498325; 9 more
- APOF: is active in, IBA | located in, EXP PMID:204339; IDA PMID:28935895; EXP PMID:8093033; IEA
- APOH: colocalizes with, HDA (part of ascending aorta) PMID:20551380 | located in, IDA PMID:15486070; HDA (part of colostrum) PMID:16502470; HDA (part of ascending aorta) PMID:20551380; HDA (part of saphenous vein) PMID:27068509; 3 more
- APOL1: located in, IDA PMID:17192540; TAS; IEA
- APOL4: located in, IEA; ISS (part of heart left ventricle) PMID:22261194
- APOO: located in, EXP PMID:16956892; IDA PMID:25764979; IEA; ISS (part of heart left ventricle) PMID:22261194
- APP: is active in, IDA PMID:22491325; IDA PMID:29518356 | located in, EXP PMID:10656250; HDA (part of colostrum) PMID:16502470; IDA (existence overlaps prime adult stage; part of hippocampal formation) PMID:20164328; IMP (part of brain; part of interstitial fluid; part of amyloid-beta complex) PMID:23640054; 6 more
- AREG: is active in, IDA PMID:8702723; IBA; IEA | located in, IDA PMID:12743035; IDA PMID:22184114; TAS PMID:3413110; IDA PMID:8702723; 2 more
- ARG1: located in, IDA PMID:16709924; TAS
- ARSG: located in, IDA PMID:18283100
- ARSI: located in, EXP PMID:19262745; IEA
- ARSK: located in, IDA PMID:23986440; IEA
- ARTN: is active in, IBA | located in, EXP PMID:15204970; TAS; IEA
- ASAH1: located in, IDA PMID:11451951; IDA (part of sputum) PMID:25645918; IDA PMID:7744740; TAS; 1 more
- ASIP (agouti signaling protein): is active in, IBA | located in, IDA PMID:36536132; TAS PMID:7937887; IEA
- ATP4A: located in, HDA (part of secretion of lacrimal gland) PMID:22664934
- ATRN: is active in, IBA | located in, HDA (part of colostrum) PMID:16502470; IDA PMID:17261078; EXP PMID:7539799; TAS PMID:9736737; 1 more
- ATXN10: located in, HDA (part of secretion of lacrimal gland) PMID:23580065
- AVP: is active in, IDA PMID:33713620; IDA PMID:33742150; IBA | located in, IDA PMID:33713620; TAS; IEA
- AXL: located in, IDA PMID:20088931
- AZGP1: is active in, IBA | located in, NAS PMID:14718574; HDA (part of colostrum) PMID:16502470; HDA (part of secretion of lacrimal gland) PMID:22664934; HDA (part of secretion of lacrimal gland) PMID:23580065; 5 more
- AZU1 (azurocidin 1): is active in, IBA | located in, NAS PMID:11861296; IDA (part of mature eosinophil) PMID:15879141; IDA (part of sputum) PMID:25645918; TAS
- B2M: located in, HDA (part of colostrum) PMID:16502470; HDA (part of secretion of lacrimal gland) PMID:22664934; EXP PMID:7554280; TAS; 1 more
- B4GALT1: located in, HDA (part of colostrum) PMID:16502470; NAS PMID:2120039; IEA
- B4GALT4 (beta-1,4-galactosyltransferase 4): located in, EXP PMID:32827291; IEA
- BCAM: is active in, IBA | located in, HDA (part of saphenous vein) PMID:27068509
- BCAN: located in, EXP PMID:25326458; EXP PMID:37453717; TAS; IEA
- BCHE: is active in, IBA | located in, NAS PMID:14718574; TAS; IEA
- BDNF: is active in, IBA | located in, EXP PMID:11152678; EXP PMID:19467646; EXP PMID:8527932; TAS; 1 more
- BGLAP: is active in, ISS; IBA | located in, EXP PMID:6967872; IEA
- BGN: is active in, IBA | located in, HDA (part of saphenous vein) PMID:27068509; TAS
- BIVM: located in, HDA (part of secretion of lacrimal gland) PMID:23580065
- BLOC1S1: located in, HDA (part of secretion of lacrimal gland) PMID:23580065
- BMP1: is active in, IBA | located in, EXP PMID:21453682; EXP PMID:33206546; TAS; IEA
- BMP10: is active in, IBA | located in, IDA PMID:17921333; TAS; IEA
- BMP2: is active in, IDA PMID:22227436; NAS PMID:31800957; IBA | located in, IDA PMID:16604073; TAS; IEA
- BMP4: is active in, IBA | located in, IDA PMID:16604073; TAS; IEA; ISS
- BMP6: is active in, NAS PMID:31800957; IBA | located in, IMP PMID:26582087; IEA
- BMP7: is active in, IBA | located in, IDA PMID:17977014; TAS; IEA
- BMP8B: is active in, ISS; IBA | located in, IEA
- BMPER: located in, IDA PMID:18787191; IEA
- BMPR2: located in, HDA (part of secretion of lacrimal gland) PMID:22664934
- BPI: is active in, IBA | located in, EXP PMID:8812832; TAS; IEA
- BPIFA1: is active in, IBA | located in, IDA PMID:11425234; EXP PMID:12409287; EXP PMID:12920053; EXP PMID:15158712; 7 more
- BPIFA2: located in, IDA PMID:19499239; IDA PMID:21833535; IDA (part of urine; part of saliva) PMID:28775000; TAS; 1 more
- BPIFB1: located in, IDA PMID:20237794; TAS; IEA
- BTC: is active in, IDA PMID:12399441; IDA PMID:9168114; IBA; IEA | located in, IDA PMID:12399441; IDA PMID:9168114; TAS; IEA
- BTD: is active in, IBA | located in, HDA (part of colostrum) PMID:16502470; TAS; IEA
- BTN1A1: located in, HDA (part of colostrum) PMID:16502470; IEA
- C1QA: is active in, IBA | located in, IDA PMID:18250442; NAS PMID:28104818; EXP PMID:29449492; TAS; 1 more
- C1QB: is active in, IBA | located in, IDA PMID:18250442; NAS PMID:28104818; EXP PMID:29449492; EXP PMID:708376; 2 more
- C1QC: is active in, IBA | located in, IDA PMID:18250442; HDA (part of secretion of lacrimal gland) PMID:22664934; NAS PMID:28104818; EXP PMID:29449492; 4 more
- C1QTNF1: is active in, IBA | located in, IDA PMID:18171693; IEA
- C1QTNF12: is active in, IBA | located in, EXP PMID:22275362; ISS; IEA
- C1QTNF4: is active in, IBA | located in, IDA PMID:21658842; IEA
- C1QTNF5: is active in, IDA (part of pigmented layer of retina) PMID:34887495; IBA | located in, IDA PMID:17122142; IEA
- C1QTNF8: is active in, IBA | located in, EXP PMID:19666007; EXP PMID:24014093; IEA
- C1R: is active in, IBA | located in, NAS PMID:14718574; IDA PMID:20178990; EXP PMID:27745832; NAS PMID:28104818; 2 more
- C1RL: is active in, IBA | located in, HDA (part of colostrum) PMID:16502470; IEA
- C1S: is active in, IBA | located in, NAS PMID:28104818; EXP PMID:3007145; TAS; IEA
- C2: located in, TAS PMID:8621452; TAS; IEA
- C3: is active in, IDA PMID:37852260; IBA | located in, EXP PMID:1238393; HDA (part of colostrum) PMID:16502470; HDA (part of secretion of lacrimal gland) PMID:23580065; IDA (part of sputum) PMID:25645918; 8 more
- C4A: is active in, IBA | located in, HDA (part of colostrum) PMID:16502470; IDA (part of sputum) PMID:25645918; EXP PMID:6167582; EXP PMID:8538770; 2 more
- C4B: is active in, IBA | located in, HDA (part of colostrum) PMID:16502470; IDA PMID:2395880; EXP PMID:8538770; TAS; 2 more
- C4BPA: is active in, IBA | located in, IDA (part of blood plasma) PMID:14607961; NAS PMID:14718574; HDA (part of colostrum) PMID:16502470; IDA (part of blood serum) PMID:22333221; 1 more
- C4BPB: located in, IDA (part of blood plasma) PMID:14607961; NAS PMID:14718574; IDA (part of blood serum) PMID:22333221; IEA
- C5: is active in, IDA PMID:37852260 | located in, EXP PMID:106884; EXP PMID:690134; TAS PMID:9218605; TAS; 1 more
- C6: is active in, IBA | located in, EXP PMID:2808363; TAS; IEA
- C6orf58: is active in, IBA | located in, IDA (part of sputum) PMID:25645918; ISS; IEA
- C7: is active in, IBA | located in, EXP PMID:3335508; TAS; IEA
- C8A: is active in, IBA | located in, EXP PMID:2820471; TAS PMID:6771072; TAS; IEA
- C8B: is active in, IBA | located in, EXP PMID:2820472; EXP PMID:7440581; TAS; IEA
- C8G: located in, EXP PMID:3676249; TAS; IEA
- C9: is active in, IBA | located in, IDA PMID:22832194; IDA PMID:26841934; EXP PMID:8603752; EXP PMID:9212048; 3 more
- C9orf72 (C9orf72-SMCR8 complex subunit): located in, IDA PMID:24549040; IEA
- CA6: is active in, IBA | located in, HDA (part of colostrum) PMID:16502470; IDA (part of saliva) PMID:24248522; TAS; IEA
- CABP1: located in, HDA (part of secretion of lacrimal gland) PMID:22664934
- CABP4: located in, NAS PMID:16960802
- CALCA: is active in, IDA PMID:2408883; IBA | located in, IDA PMID:18057382; TAS; IDA PMID:2408883; IEA
- CALCB: is active in, IBA | located in, EXP PMID:1318039; TAS; IEA
- CALR: located in, HDA (part of colostrum) PMID:16502470; IMP PMID:22377355; TAS; IEA
- CALU: located in, IDA PMID:10222138; IEA
- CAMP (cathelicidin antimicrobial peptide): is active in, IBA | located in, IDA (part of seminal fluid) PMID:12759353; IDA (part of colonic mucosa) PMID:12860195; EXP PMID:14978112; IDA (part of sweat) PMID:14978112; 5 more
- CARTPT (CART prepropeptide): is active in, IBA | located in, IDA PMID:11711504; IEA; ISS
- CASP4: located in, EXP PMID:22246630; IEA
- CASP7: is active in, TAS PMID:21157428; IEA | located in, IEA
- CBLIF: is active in, IBA; IEA | located in, IDA PMID:14695536; TAS; IEA
- CBR3: located in, HDA (part of secretion of lacrimal gland) PMID:22664934
- CCBE1: located in, IDA PMID:24552833; EXP PMID:25326458; EXP PMID:36213313; EXP PMID:37453717; 1 more
- CCDC134: located in, EXP PMID:18087676; IEA
- CCDC3: is active in, IBA | located in, IDA PMID:28827783; ISS; IEA
- CCK: is active in, IBA | located in, EXP PMID:25326458; EXP PMID:37453717; TAS; IEA
- CCL1: is active in, IBA | located in, IDA PMID:1557400; TAS PMID:2212659; TAS; IEA
- CCL11: is active in, IBA | located in, IDA PMID:20041150; EXP PMID:33846499; TAS; IEA
- CCL13 (C-C motif chemokine ligand 13): is active in, IBA | located in, TAS PMID:9195948; TAS; IEA
- CCL14 (C-C motif chemokine ligand 14): is active in, IBA | located in, TAS PMID:8551235; IEA
- CCL15: is active in, IDA PMID:33174007; IBA | located in, TAS PMID:9548457; IEA
- CCL17: located in, EXP PMID:27525438; EXP PMID:29871928; EXP PMID:8702936; TAS; 1 more
- CCL2: is active in, IDA PMID:25411203; IBA | located in, TAS PMID:10942204; IDA PMID:20041150; EXP PMID:23955712; EXP PMID:2513477; 2 more
- CCL20: located in, EXP PMID:11035086; TAS PMID:9038201; TAS; IEA
- CCL22: is active in, IDA PMID:32179746; IBA | located in, TAS PMID:9743322; TAS; IEA
- CCL24: is active in, IBA | located in, EXP PMID:9104803; EXP PMID:9365122; IEA
- CCL26: is active in, IBA | located in, IDA PMID:10373330; EXP PMID:10488147; IEA
- CCL28: is active in, IBA | located in, IDA PMID:12538707; TAS; IEA
- CCL3: is active in, IBA | located in, IDA PMID:20041150; IDA PMID:20167378; IDA PMID:21403648; TAS; 1 more
- CCL4 (C-C motif chemokine ligand 4): is active in, IBA | located in, TAS PMID:2521882; TAS; IEA
- CCL5: is active in, IC PMID:29772059; IBA | located in, TAS; IEA
- CCL7: is active in, IBA | located in, TAS PMID:7916328; TAS; IEA
- CCN2: is active in, IBA | located in, IDA PMID:39414788; TAS; IEA
- CCN4: is active in, IBA | located in, IDA PMID:25281430; NAS PMID:9843955; IEA
- CCN5 (cellular communication network factor 5): is active in, IBA | located in, IDA PMID:10358067; IDA PMID:23359679; IEA
- CCN6: is active in, IBA | located in, IDA PMID:27252383; NAS PMID:9843955; IEA
- CD14: is active in, IDA PMID:23430250; IDA PMID:7537731 | located in, HDA (part of colostrum) PMID:16502470; EXP PMID:25497142; EXP PMID:2779588; TAS; 1 more
- CD163: located in, EXP PMID:12296867; TAS; IEA
- CD177: located in, EXP PMID:12239154; EXP PMID:18462208; IEA
- CD27: located in, NAS PMID:12624711
- CD274: located in, EXP PMID:30564891; IDA PMID:30564891; IEA
- CD300H: located in, EXP PMID:26221034; IDA PMID:26221034; IEA
- CD36: located in, HDA (part of colostrum) PMID:16502470
- CD40LG: is active in, IDA PMID:9468137; IBA | located in, EXP PMID:8626375; IEA
- CD44: located in, EXP PMID:25326458; EXP PMID:36213313; EXP PMID:37453717; IEA
- CD48 (CD48 molecule): located in, EXP PMID:9418191; IEA
- CD59: located in, HDA (part of colostrum) PMID:16502470; EXP PMID:8670172; IEA
- CD5L: is active in, IBA | located in, NAS PMID:14718574; EXP PMID:24223991; EXP PMID:24804991; IDA PMID:26726878; 3 more
- CD6: located in, EXP PMID:17601777; IEA
- CD63: located in, IDA (part of sputum) PMID:25645918; IEA
- CD74: located in, EXP PMID:25326458; EXP PMID:36213313; EXP PMID:37453717; IEA
- CD8A: located in, EXP PMID:7923932; IEA
- CD9 (CD9 molecule): located in, HDA (part of colostrum) PMID:16502470; IEA
- CD99L2: located in, EXP PMID:25326458; IEA
- CDH1: located in, IDA PMID:34742300; TAS; IEA
- CDH13: located in, IDA PMID:16873731; HDA (part of saphenous vein) PMID:27068509
- CDK13: located in, HDA (part of secretion of lacrimal gland) PMID:22664934; TAS
- CEACAM1: located in, EXP PMID:2025273; IEA
- CEACAM16: located in, IDA PMID:25589040; IEA
- CEACAM6: located in, IDA (part of sputum) PMID:25645918
- CEACAM8 (CEA cell adhesion molecule 8): located in, TAS PMID:2306228; IDA (part of sputum) PMID:25645918
- CEL: located in, HDA (part of colostrum) PMID:16502470; EXP PMID:21784842; TAS; IEA
- CELA2A: is active in, IBA | located in, IDA PMID:31358993; TAS; IEA
- CELA2B: is active in, IBA | located in, TAS PMID:3646943; IEA
- CEP164: located in, HDA (part of secretion of lacrimal gland) PMID:22664934
- CER1: is active in, IBA | located in, TAS; ISS; IEA; ISS PMID:10049596
- CETP: located in, IDA PMID:24293641; IDA PMID:3104518; EXP PMID:3281933; TAS; 1 more
- CFAP58: located in, HDA (part of secretion of lacrimal gland) PMID:23580065
- CFB: located in, HDA (part of colostrum) PMID:16502470; EXP PMID:6769474; TAS; IEA
- CFD: is active in, IDA PMID:497171; IDA PMID:6769474; IBA | located in, EXP PMID:874324; TAS; IEA
- CFH: is active in, IBA | located in, TAS PMID:9312129; TAS; IEA
- CFHR1: is active in, IBA | located in, TAS PMID:1711047; TAS; IEA
- CFHR3: is active in, IBA | located in, TAS PMID:8428964; IEA
- CFHR5: is active in, IBA | located in, NAS PMID:11058592; TAS; IEA
- CFI: located in, HDA (part of colostrum) PMID:16502470; EXP PMID:6327681; TAS; IEA
- CFL1: located in, HDA (part of secretion of lacrimal gland) PMID:23580065
- CFL2: located in, HDA (part of secretion of lacrimal gland) PMID:23580065
- CFP: colocalizes with, HDA (part of ascending aorta) PMID:20551380 | located in, EXP PMID:28264884; EXP PMID:31507604; TAS PMID:8530058; TAS; 1 more
- CGA: is active in, TAS PMID:27889227 | located in, IDA PMID:24692546; IDA PMID:2494176; TAS; IEA
- CGB3: is active in, IBA | located in, EXP PMID:16123088; TAS; IEA
- CGB7: is active in, IBA | located in, EXP PMID:16123088; IEA
- CHADL: located in, EXP PMID:25451920; IEA
- CHEK1: located in, HDA (part of secretion of lacrimal gland) PMID:23580065
- CHGA: is active in, IBA | located in, EXP PMID:25326458; EXP PMID:37453717; TAS; ISS; 1 more
- CHGB: is active in, IBA | located in, EXP PMID:25326458; EXP PMID:37453717; IEA
- CHI3L1: is active in, IBA | located in, HDA (part of colostrum) PMID:16502470; IDA (part of chondrocyte) PMID:8245017; IDA (part of macrophage) PMID:9492324; TAS; 1 more
- CHI3L2: is active in, IBA | located in, HDA (part of colostrum) PMID:16502470; TAS PMID:8702629; IEA
- CHIA: is active in, IBA | located in, IDA PMID:18824549; TAS; IEA
- CHID1 (chitinase domain containing 1): located in, IDA PMID:16357325; TAS; IEA
- CHIT1: is active in, IBA | located in, IDA PMID:19725875; TAS PMID:7592832; TAS; IEA
- CHLSN: located in, EXP PMID:38503280; IEA
- CHRD: is active in, IBA | located in, NAS PMID:16449796; IEA
- CHRDL2: is active in, IBA | located in, HDA (part of colostrum) PMID:16502470; IEA
- CHSY1: located in, IDA PMID:21129727; IEA
- CILP: is active in, IBA | located in, IDA PMID:12746903; IDA PMID:9722584
- CIROZ: located in, IDA PMID:39753129; IEA
- CKB: is active in, IBA | located in, ISS
- CKLF: is active in, IBA | located in, IDA PMID:11415443; EXP PMID:16137713; IEA
- CLCF1: is active in, IDA (part of CRLF-CLCF1 complex) PMID:10966616; IDA (part of CNTFR-CLCF1 complex) PMID:11285233; IDA (part of CRLF-CLCF1 complex) PMID:11294841; IBA | located in, NAS PMID:10448081; IDA PMID:10966616; IDA (part of CRLF-CLCF1 complex) PMID:16782820; IDA (part of CNTFR-CLCF1 complex) PMID:16782820; 2 more
- CLEC11A: is active in, IBA | located in, EXP PMID:11803813; HDA (part of colostrum) PMID:16502470; IDA PMID:9442024; IEA
- CLEC18A: is active in, IBA | located in, IDA PMID:26170455; IEA
- CLEC3B: is active in, IBA | located in, NAS PMID:14718574; IDA (part of cerebrospinal fluid; part of blood serum) PMID:15901484; HDA (part of ascending aorta) PMID:20551380; HDA (part of saphenous vein) PMID:27068509; 3 more
- CLIC1: located in, HDA (part of secretion of lacrimal gland) PMID:22664934
- CLU: colocalizes with, HDA (part of ascending aorta) PMID:20551380 | is active in, IDA PMID:30333625; IBA | located in, IDA PMID:11123922; IDA PMID:16113678; HDA (part of colostrum) PMID:16502470; EXP PMID:17260971; 17 more
- CMA1: is active in, IBA | located in, HDA (part of saphenous vein) PMID:27068509; TAS; IEA
- CNDP1: is active in, IDA PMID:12473676 | located in, IEA
- CNOT1: located in, HDA (part of secretion of lacrimal gland) PMID:22664934
- CNP: located in, IDA PMID:12379507
- CNTF: is active in, IC PMID:11285233; IC PMID:11294841; IDA PMID:7681218 | located in, IC PMID:10966616; IC PMID:12643274; TAS; ISS; 1 more
- CNTFR: is active in, IDA (part of CNTFR-CLCF1 complex) PMID:11285233; IDA PMID:31932351; IDA PMID:7681218 | located in, IEA
- COL12A1: located in, HDA (part of ascending aorta) PMID:20551380; HDA (part of saphenous vein) PMID:27068509; TAS
- COL14A1: located in, HDA (part of ascending aorta) PMID:20551380; HDA (part of saphenous vein) PMID:27068509; TAS
- COL15A1 (collagen type XV alpha 1 chain): located in, HDA (part of ascending aorta) PMID:20551380; EXP PMID:25326458; EXP PMID:36213313; EXP PMID:37453717; 2 more
- COL18A1: located in, EXP PMID:10441114; HDA (part of ascending aorta) PMID:20551380; HDA (part of saphenous vein) PMID:27068509; TAS; 2 more
- COL1A1 (collagen type I alpha 1 chain): located in, HDA (part of ascending aorta) PMID:20551380; IMP PMID:20603131; HDA (part of saphenous vein) PMID:27068509; TAS; 1 more
- COL1A2 (collagen type I alpha 2 chain): located in, IDA PMID:18375391; HDA (part of saphenous vein) PMID:27068509; TAS; IEA
- COL25A1: located in, IDA PMID:11927537; TAS
- COL2A1: located in, IMP PMID:20603131; HDA (part of saphenous vein) PMID:27068509; TAS; IEA
- COL3A1: located in, HDA (part of saphenous vein) PMID:27068509; IDA PMID:7487954; NAS PMID:9036918; TAS
- COL4A1: located in, NAS PMID:14718574; TAS
- COL5A1: located in, HDA (part of saphenous vein) PMID:27068509; TAS
- COL5A3: located in, EXP PMID:37453717; TAS; IEA
- COL6A1: located in, IDA PMID:18400749; HDA (part of saphenous vein) PMID:27068509; TAS
- COL6A2: located in, IDA PMID:18400749; HDA (part of ascending aorta) PMID:20551380; HDA (part of saphenous vein) PMID:27068509; TAS
- COL6A3: is active in, IBA | located in, HDA (part of ascending aorta) PMID:20551380; HDA (part of saphenous vein) PMID:27068509; TAS
- COL6A5: located in, IDA PMID:18400749; TAS
- COL7A1: located in, HDA (part of secretion of lacrimal gland) PMID:22664934; TAS
- COLEC10: is active in, IBA | located in, IDA PMID:28301481; TAS; IEA
- COLEC11: is active in, IBA | located in, IDA PMID:25912189; TAS; IEA
- COLQ: located in, TAS PMID:9689136
- COMP: located in, HDA (part of ascending aorta) PMID:20551380; HDA (part of saphenous vein) PMID:27068509; IDA PMID:32747625; TAS; 1 more
- COPA: located in, IDA PMID:1429581; IEA

Identifier: GO:0005576
Synonyms: extracellular
Parent terms: is a cellular anatomical structure
Child terms with annotated genes: external encapsulating structure (575); hyaluranon cable (2); synaptic cleft (29); extracellular organelle (2280); mucus layer (6); blood microparticle (146); perivitelline space (1); perisynaptic space (1); extracellular protein-containing complex (153)
